LINC00176 (chromosome 20 open reading frame 204)
Homo sapiens, LncTarD

Negatively regulated targets (2):
- miR-9: Hepatocellular carcinoma, sponge, cell cycle(+);cell survival(+); PMID 28869604
- MIR185 (microRNA 185): Hepatocellular carcinoma, sponge, cell cycle(+);cell survival(+); PMID 28869604
